# mRNA 3'-splice site recognition

Organism: Homo sapiens
Source: Gene Ontology annotations
Aspect: biological process
Evidence codes: IBA biological aspect of ancestor; IDA direct assay; TAS traceable author statement

Recognition of the intron 3'-splice site by components of the assembling U2- or U12-type spliceosome.

Genes annotated directly (6):
- SF3A2 (splicing factor 3a subunit 2): involved in, TAS PMID:15647371
- SF3A3 (splicing factor 3a subunit 3): involved in, TAS PMID:15647371
- ISY1 (ISY1 spliceosome associated protein): involved in, IBA
- SF1 (splicing factor 1): involved in, TAS PMID:15647371
- SF3A1 (splicing factor 3a subunit 1): involved in, TAS PMID:15647371
- SLU7 (spliceosome associated SLU7): involved in, IDA PMID:15728250

Identifier: GO:0000389
Synonyms: nuclear mRNA 3'-splice site recognition
Parent terms: is a mRNA splice site recognition
